Hematopoietic Stem cell:Embryo
Homo sapiens, Enrichr library CellMarker Augmented 2021

Set type: marker genes of a cell type
Resource: http://biocc.hrbmu.edu.cn/CellMarker/

Genes (99):
TMEM119, HPGDS, CMKLR1, CD93, RNASE1, KCNQ1, C2, CCL14, FLT1, SLC7A8, SERPING1, TMEM26, CCL21, SLAMF8, C1QA, ADCY4, NOTCH4, GGT5, LILRB5, SIGLEC1, RAI2, ACE, C2CD4B, COL6A2, ANPEP,
CPA3, CD34, PNPLA7, ACP5, CCL8, LYVE1, TIE1, CTSK, FOLR2, CCL24, VILL, FBP1, C1QC, PLVAP, ECSCR, TNFSF12, CDH5, PODN, LGALS9, GJA4, PLXND1, ENG, FPR3, VSIG4, SLCO2B1,
CH25H, OLFML2B, ADAMDEC1, CXCL12, CCL18, TMEM176B, TP53I11, GSN, SCARF1, TDRD10, RASA4, CD248, CCL15-CCL14, FCGRT, C1QTNF5, MYO15B, ARHGEF15, MRC1, MS4A4A, FGD5, CD209, STAB1, TPSB2, MMP12, CLEC10A,
VWF, ZNF366, TMEM176A, RIPK3, XPNPEP2, CCL13, CLEC14A, ACVRL1, FABP4, MAFB, CSF1R, TPSAB1, REM1, CXCL9, CLEC3B, A2M, LRRC32, C1QB, DPT, FMOD, CCL19, CYP27A1, SIDT2, CTSB
